GO term: UDP-glucose 6-dehydrogenase activity
Species: Mus musculus
Database: Gene Ontology annotations
Description: Catalysis of the reaction: H2O + 2 NAD+ + UDP-alpha-D-glucose = 3 H+ + 2 NADH + UDP-alpha-D-glucuronate.
Identifier: GO:0003979
Parent terms: is a oxidoreductase activity, acting on the CH-OH group of donors, NAD or NADP as acceptor
Aspect: molecular function
Evidence codes: IDA direct assay; IEA electronic annotation; IMP mutant phenotype; ISO sequence orthology

Genes annotated directly (1):
- Ugdh (UDP-glucose dehydrogenase): enables, IMP (part of biosynthetic process) PMID:32768525; IDA PMID:9737970; IEA; ISO
